Organism: Caenorhabditis elegans
Source: WormEnrichr library GO Biological Process AutoRIF Predicted zscore
Set type: genes predicted for the term from their co-expression with genes already linked to it

Genes (200):
aat-3, aex-3, agr-1, ajm-1, alg-1, apa-2, arrd-4, atgp-1, attf-4, B0198.3, bam-2, bug-1, C11E4.6, C14A11.2, C29H12.6, C35E7.4, cam-1, cbp-1, cdh-1, cdh-3, cdh-9, ceh-6, cest-19, cfi-1, cgef-1,
chd-3, chd-7, che-12, che-2, che-3, chts-1, clec-78, cls-3, coh-1, cpna-5, crb-1, ctbp-1, cutl-26, D2005.6, daf-19, daf-3, ddr-1, ddr-2, dep-1, dex-1, dgk-1, dip-2, dlg-1, dpy-23, dys-1,
ebax-1, egl-19, egl-2, egl-30, egl-46, ephx-1, eri-12, exc-7, F07A5.4, F10E7.9, F10G8.8, F11D5.1, F25F8.1, F28E10.1, F32B5.7, F33G12.6, F46H5.4, F47G4.4, F53B3.3, F54C8.6, F54E4.3, fln-2, fmi-1, fmil-1, frm-3,
gap-2, gbb-1, gldi-9, gogo-1, gpb-1, grdn-1, H11E01.3, hbl-1, hlb-1, hst-3.2, ifa-3, igcm-1, igcm-2, inx-1, jac-1, jip-1, jmjd-3.1, jnk-1, K09F5.6, klc-2, lad-2, ldb-1, lev-10, lgc-39, lim-4,
lin-14, lin-17, lin-59, lrch-1, lrk-1, mab-20, madd-2, magi-1, mapk-15, max-1, mig-10, mig-15, mig-39, miz-1, mpz-1, myrf-2, ncam-1, ncx-3, nlr-1, nrx-1, pag-3, plx-2, ptp-1, ptp-3, ptr-25,
ptrg-1, ptrn-1, qui-1, R03H10.2, R09E10.5, rga-2, rga-9, rgs-6, rhgf-1, rig-1, rig-3, rpm-1, rrc-1, rsf-1, sad-1, sax-3, scd-1, sdn-1, set-19, shn-1, slo-1, slt-1, sma-9, spc-1, stn-1,
sup-37, syd-1, syd-2, syd-9, syg-1, syg-2, T28D6.4, tag-278, ten-1, tln-1, toca-1, ttx-1, ttyh-1, twk-2, unc-10, unc-104, unc-13, unc-14, unc-18, unc-2, unc-33, unc-36, unc-41, unc-44, unc-51,
unc-53, unc-6, unc-70, unc-73, unc-79, unc-80, unc-86, vab-15, vab-3, W01C8.5, W03G11.4, wdfy-3, Y39G10AR.11, Y43F8C.3, Y54G2A.26, Y64G10A.7, Y67D8C.9, Y73F8A.5, Y75B8A.6, zag-1, zfh-2, zfp-1, ZK265.7, ZK287.1, zoo-1

Gene set: regulation of synapse assembly (GO:0051963)
